Relations of Homo sapiens ELK3 in MSigDB transcription factor motif sets, through Pathway Commons

ELK3 has its expression controlled by AHR; BACH1; CDX2; E2F1; EBF2; ELF2; ELK1; ESR1; ETS1; ETS2; FOXF2; FOXL1; GABPA; GABPB2; HNF1A; HOXA4; HSF1; JUN; LEF1; MAZ; MEIS1; MTF1; MYOG; OR5I1; PAX2.
ELK3 has its expression controlled by PAX4; POU2F1; SMAD1; SP1; TCF3; TCF4; TP53; YY1.